Relations of Saccharomyces cerevisiae TPS2 in curated interaction databases, through Pathway Commons

TPS2 interacts with ADH3 (IntAct) [PMID 16429126]; CCR4 (BioGRID) [PMID 29158339]; CDC123 (IntAct/BioGRID) [PMID 16554755]; CDC7 (IntAct/BioGRID) [PMID 11805837]; COQ9 (BioGRID) [PMID 28539364]; FAS1 (IntAct) [PMID 16429126]; KNS1 (IntAct/BioGRID) [PMID 11805837]; LSM4 (IntAct/BioGRID) [PMID 11805837]; MCM2 (IntAct/BioGRID) [PMID 11805826, 16429126]; MKS1 (IntAct/BioGRID) [PMID 11805826, 16429126]; MRPL10 (IntAct) [PMID 16429126]; MRPL15 (IntAct) [PMID 16429126]; MRPL16 (IntAct) [PMID 16429126]; MRPL20 (IntAct) [PMID 16429126]; MRPL22 (IntAct) [PMID 16429126]; MRPL23 (IntAct) [PMID 16429126]; MRPL28 (IntAct) [PMID 16429126]; MRPL35 (IntAct) [PMID 16429126]; MRPL39 (IntAct) [PMID 16429126]; MRPL51 (IntAct) [PMID 16429126]; NAB2 (BioGRID) [PMID 19840948]; PWP1 (IntAct) [PMID 16429126]; RPL10 (IntAct) [PMID 16429126]; RPN1 (BioGRID) [PMID 18757749]; RRP12 (IntAct) [PMID 16429126].
TPS2 interacts with SHQ1 (IntAct) [PMID 16429126]; SSA1 (IntAct) [PMID 19536198, 23217712]; SSA2 (IntAct) [PMID 16429126, 19536198]; TIF1 (IntAct/BioGRID) [PMID 11805826, 16429126]; TYW1 (IntAct) [PMID 16429126]; XRN1 (IntAct) [PMID 16429126].